Erythrodermic psoriasis
Homo sapiens, DisGeNET, all sources

UMLS: C0748052
Class: Disease or Syndrome

Score below 0.1, mostly text-mined (6):
- IL37 (interleukin 37)
- CD34 (CD34 molecule)
- ACE (angiotensin I converting enzyme)
- ICAM1 (intercellular adhesion molecule 1)
- IL17A (interleukin 17A)
- TNF (tumor necrosis factor)
